GO term: cortical dynamic polarity patch
Species: Candidozyma auris
Database: Gene Ontology annotations
Description: A region of the cell cortex that contains a higher concentration of growth polarity factors than the surrounding cortex and that changes position over time. An example is found in fission yeast cells during early mating, in which the GTPase Cdc42 dynamically to discrete zones within the cortex prior to shmoo formation.
Identifier: GO:0090726
Synonyms: dynamic polarity patch at the cell cortex
Parent terms: is a cellular anatomical structure; part of cell cortex
Aspect: cellular component
Evidence codes: IEA electronic annotation

Genes annotated directly: located in, IEA (8):
- B9J08_000131
- B9J08_000269
- B9J08_000417
- B9J08_000492
- B9J08_001780
- B9J08_002223
- B9J08_004456
- RAS1 (Ras family GTPase RAS1)
